Organism: Homo sapiens
Source: miEAA, GO Annotations indirect mature

microRNAs (28):
hsa-miR-524-5p, hsa-miR-935, hsa-miR-551b-5p, hsa-miR-1-3p, hsa-miR-375-3p, hsa-miR-455-3p, hsa-miR-4712-3p, hsa-miR-5004-5p, hsa-miR-9-5p, hsa-miR-605-3p, hsa-miR-4533, hsa-miR-545-3p, hsa-miR-6516-5p, hsa-miR-548g-5p, hsa-miR-548aj-5p, hsa-miR-6079, hsa-miR-124-3p, hsa-miR-26b-5p, hsa-miR-1252-3p, hsa-miR-5582-5p, hsa-miR-3202, hsa-miR-548f-5p, hsa-miR-548as-3p, hsa-miR-548p, hsa-miR-520d-5p,
hsa-miR-8485, hsa-miR-548x-5p, hsa-miR-3120-3p

microRNA set: collagen type XII trimer (GO:0005595)
